Organism: Macaca mulatta
Source: Gene Ontology annotations
Aspect: biological process
Evidence codes: IBA biological aspect of ancestor; IEA electronic annotation

Genes annotated directly (5):
- BANK1 (B cell scaffold protein with ankyrin repeats 1): involved in, IBA
- FOXJ1 (forkhead box J1): involved in, IEA
- LAPTM5 (lysosomal protein transmembrane 5): involved in, IEA
- SAMSN1 (SAM domain, SH3 domain and nuclear localization signals 1): involved in, IBA
- TNFAIP3 (TNF alpha induced protein 3): involved in, IEA

Further genes annotated to more specific terms (10):
ATM CD300A CTLA4 IL10 PARP3 RC3H1 SFRP1 TNFRSF13B TNFRSF21 TYROBP

GO term: negative regulation of B cell activation
Any process that stops, prevents, or reduces the frequency, rate or extent of B cell activation.
Identifier: GO:0050869
Synonyms: down regulation of B cell activation; down-regulation of B cell activation; downregulation of B cell activation; negative regulation of B lymphocyte activation; negative regulation of B-cell activation; negative regulation of B-lymphocyte activation
Parent terms: is a regulation of B cell activation; is a negative regulation of lymphocyte activation
Regulates: negatively regulates B cell activation
Child terms with annotated genes: negative regulation of B cell proliferation (8); negative regulation of B cell differentiation (1); negative regulation of isotype switching (1)
